Organism: Mus musculus
Source: Gene Ontology annotations
Aspect: biological process
Evidence codes: IEA electronic annotation; IMP mutant phenotype; ISO sequence orthology

Genes annotated directly (4):
- Btk (Bruton agammaglobulinemia tyrosine kinase): involved in, ISO; IEA
- Fcgr1 (Fc receptor, IgG, high affinity I): acts upstream of or within, IMP PMID:11911823
- Fcer1g (Fc receptor, IgE, high affinity I, gamma polypeptide): acts upstream of or within, IMP PMID:8976192
- Fcgr3 (Fc receptor, IgG, low affinity III): acts upstream of or within, IMP PMID:8769481

GO term: positive regulation of type III hypersensitivity
Any process that activates or increases the frequency, rate or extent of type III hypersensitivity, a type of inflammatory response.
Identifier: GO:0001805
Synonyms: up regulation of type III hypersensitivity; up-regulation of type III hypersensitivity; upregulation of type III hypersensitivity
Parent terms: is a regulation of type III hypersensitivity; is a positive regulation of hypersensitivity; is a positive regulation of myeloid leukocyte mediated immunity; is a positive regulation of immunoglobulin mediated immune response
Regulates: positively regulates type III hypersensitivity
